# BROMOCRIPTINE MESYLATE

Organism: Homo sapiens
Source: DSigDB
Evidence: approved drug, PubChem bioassay activity

Targets (10):
- DRD3 (dopamine receptor D3)
- ABCB1 (ATP binding cassette subfamily B member 1)
- DRD2 (dopamine receptor D2)
- AR (androgen receptor): Ratio Potency (uM) 9.67997 uM; Potency 14.7641 uM; AR Potency (uM) 20.6786 uM
- NR1H4 (nuclear receptor subfamily 1 group H member 4)
- PPARG (peroxisome proliferator activated receptor gamma)
- CYP19A1 (cytochrome P450 family 19 subfamily A member 1)
- ESR1 (estrogen receptor 1): Potency 9.3155 uM; Ratio Potency (uM) 11.286 uM
- DRD4 (dopamine receptor D4)
- NFE2L2 (NFE2 like bZIP transcription factor 2): Potency 4.1259 uM; Ratio Potency (uM) 5.82801 uM
